Organism: Saccharomyces cerevisiae S288C
Source: Alliance of Genome Resources disease annotations
Evidence codes: IEA electronic annotation

Associated genes (2):
- GPA1 (guanine nucleotide-binding protein subunit alpha): implicated via orthology, IEA based on Gnat2 (Mmu)
- GPA2 (guanine nucleotide-binding protein subunit alpha): implicated via orthology, IEA based on Gnat2 (Mmu)

Disease: achromatopsia
A color blindness that is characterized by a congenital cone color vision disorder, the inability to perceive color and to achieve satisfactory visual acuity at high light levels has material basis in autosomal recessive inheritance.
Identifier: DOID:13911
Synonyms: ACHM; monochromatism
Parent terms: is a color blindness
Child terms with annotated genes: achromatopsia 4 (2)
